Organism: Homo sapiens
Source: Gene Ontology annotations
Aspect: biological process
Evidence codes: IEA electronic annotation

Genes annotated directly (1):
- MTHFR (methylenetetrahydrofolate reductase): involved in, IEA

GO term: response to vitamin B2
Any process that results in a change in state or activity of a cell or an organism (in terms of movement, secretion, enzyme production, gene expression, etc.) as a result of a vitamin B2 stimulus.
Identifier: GO:0033274
Synonyms: response to riboflavin
Parent terms: is a response to vitamin; is a response to nitrogen compound; is a response to oxygen-containing compound
